Organism: Homo sapiens
Source: Enrichr library Rummagene transcription factors
Set type: gene sets mined from supplementary tables of open-access papers
Resource: https://rummagene.com/

Genes (61):
- ABHD18 (abhydrolase domain containing 18)
- ADRB3 (adrenoceptor beta 3)
- ALPK2 (alpha kinase 2)
- APOBEC3B (apolipoprotein B mRNA editing enzyme catalytic subunit 3B)
- APOBEC3D (apolipoprotein B mRNA editing enzyme catalytic subunit 3D)
- APOBEC3F (apolipoprotein B mRNA editing enzyme catalytic subunit 3F)
- APOBEC3G (apolipoprotein B mRNA editing enzyme catalytic subunit 3G)
- APOBEC3H (apolipoprotein B mRNA editing enzyme catalytic subunit 3H)
- BRS3 (bombesin receptor subtype 3)
- CASS4 (Cas scaffold protein family member 4)
- CDKL4 (cyclin dependent kinase like 4)
- EDDM3A (epididymal protein 3A)
- EDDM3B (epididymal protein 3B)
- FAM81B (family with sequence similarity 81 member B)
- FBXO16 (F-box protein 16)
- GPR161 (G protein-coupled receptor 161)
- GPRC6A (G protein-coupled receptor class C group 6 member A)
- H2BW1 (H2B.W histone 1)
- HMGCS2 (3-hydroxy-3-methylglutaryl-CoA synthase 2)
- HOXB6 (homeobox B6)
- HRC (histidine rich calcium binding protein)
- IFNA1 (interferon alpha 1)
- IFNA10 (interferon alpha 10)
- IFNA13 (interferon alpha 13)
- IFNA14 (interferon alpha 14)
- IFNA16 (interferon alpha 16)
- IFNA17 (interferon alpha 17)
- IFNA2 (interferon alpha 2)
- IFNA21 (interferon alpha 21)
- IFNA4 (interferon alpha 4)
- IFNA5 (interferon alpha 5)
- IFNA6 (interferon alpha 6)
- IFNA7 (interferon alpha 7)
- IFNA8 (interferon alpha 8)
- IL17F (interleukin 17F)
- KCNE5 (potassium voltage-gated channel subfamily E regulatory subunit 5)
- LAD1 (ladinin 1)
- LCE1B (late cornified envelope 1B)
- LCE1C (late cornified envelope 1C)
- LCE1E (late cornified envelope 1E)
- LRBA (LPS responsive beige-like anchor protein)
- LYPD8 (LY6/PLAUR domain containing 8)
- MTX1 (metaxin 1)
- OBP2A (odorant binding protein 2A)
- OBP2B (odorant binding protein 2B)
- OR9Q1 (olfactory receptor family 9 subfamily Q member 1)
- OTX2 (orthodenticle homeobox 2)
- PAX9 (paired box 9)
- RGS13 (regulator of G protein signaling 13)
- SAMM50 (SAMM50 sorting and assembly machinery component)
- TAAR8 (trace amine associated receptor 8)
- TNNI3 (troponin I3, cardiac type)
- TPR (translocated promoter region, nuclear basket protein)
- TRAF3IP3 (TRAF3 interacting protein 3)
- TSPAN8 (tetraspanin 8)
- TTLL13 (tubulin tyrosine ligase like 13)
- UBB (ubiquitin B)
- VDR (vitamin D receptor)
- VWC2L (von Willebrand factor C domain containing 2 like)
- ZCCHC13 (zinc finger CCHC-type containing 13)
- ZPBP2 (zona pellucida binding protein 2)

Gene set: PMC10290283-biol-2022-0622-sm3.pdf-448-BSX BSX
Study: PMC10290283
